gastroparesis
Mus musculus, Alliance of Genome Resources disease annotations

Chronic delayed gastric emptying. Gastroparesis may be caused by motor dysfunction or paralysis of STOMACH muscles or may be associated with other systemic diseases such as DIABETES MELLITUS.

Identifier: DOID:11914
Synonyms: gastric atonia; gastric stasis; gastroparalysis; gastropareses; gastroparesis syndrome
Parent terms: is a functional gastric disease; is a stomach disease; is a Paralysis
Evidence codes: IEA electronic annotation

Associated genes (1):
- Nos3 (nitric oxide synthase 3, endothelial cell): marker via orthology, IEA based on Nos3 (Rno)
